# acrofacial dysostosis Cincinnati type

Organism: Mus musculus
Source: Alliance of Genome Resources disease annotations
Evidence codes: IEA electronic annotation

An acrofacial dysostosis characterized by a spectrum of mandibulofacial dysostosis phenotypes, such as cleft palate, micrognathia, malar flattening, microcephaly and, in some cases, extrafacial skeletal defects. It is that has material basis in heterozygous mutation in the POLR1A gene on chromosome 2p11.

Associated genes (1):
- Polr1a (polymerase (RNA) I polypeptide A): implicated via orthology, IEA based on POLR1A (Hsa), polr1a (Dre)

Identifier: DOID:0060353
Synonyms: AFDCIN; Cincinnati type of acrofacial dysostosis
Parent terms: is a autosomal dominant disease; is a acrofacial dysostosis; is a Mandibulofacial Dysostosis
